# ZNF280A (zinc finger protein 280A)

Organism: Homo sapiens
Source: ChEA3 tissue library, fibroblast
Content: genes co-expressed with the factor in samples of this tissue

Co-expressed genes (300):
EIF4EBP2P3, PABPC1L2B, OR7E10P, FRG2MP, GAB4, SETP5, SNX18P14, HNRNPLP2, BANK1, SPEM2, RP11-472F14.4, HNRNPA1P12, RP11-15H20.2, MEMO1P4, RP11-2G1.2, NAP1L1P2, ADGRF3, ALG1L1P, CTAGE14P, RP11-119H12.3, HNRNPA1P73, HES3, VCY, VCY1B, SOX3,
C1QL2, RP11-39H3.1, RP11-61D1.3, DSCR4, CTC-518B2.8, RNF126P1, CHRNA6, TPTE2P2, SLC22A8, CCDC63, UBE2V1P4, AC134915.1, NPM1P14, OR9A1P, PRSS44P, ZNF285CP, HTR3A, RP11-419C19.3, RAB19, LRRTM4, RP11-424E7.6, RP11-775A1.2, RP11-810K23.10, AC006022.4, OR52E6,
PRSS58, RP13-977E11.1, OR4A46P, ANKRD26P2, RP3-492P14.2, CTD-2343P13.1, TARS2P1, USP17L18, OR4C9P, BECN1P2, CT45A2, RP11-638L3.2, C7orf33, KRTAP12-2, OR10T2, OR11H4, CH507-236L23.4, AC092646.1, UGT2B25P, TRIM43CP, RP11-983G14.5, OR7E121P, CTD-2564P9.3, IFNWP18, RP11-127H13.1,
OR4C14P, OR4A18P, AC062016.3, IGHV3-57, IGKV1-37, IGHEP1, OR6C74, AC016907.2, OR13C8, RP4-555N2.4, OR5L2, RP11-589F4.2, RP11-983G14.2, VN1R9P, CLDN25, MTCYBP20, TSPY10, AC079776.6, RP11-91K8.4, MTND2P11, GLYATL3, OR1X5P, OR6B2, OR7E8P, CCDC166,
RP1-272E8.2, IGHV3-42, ANHX, RP11-813N20.2, FAM90A6P, AC012075.1, RP11-266I3.9, AGGF1P4, IL22RA2, EIF2AP4, CRYAA, MAGEA7P, AC016908.1, KRTAP4-6, SLITRK2, AP001425.14, OR4V1P, IGHV1OR15-3, FAM90A14, CSHL1, LRIT2, CBLN4, MTND4P34, RP11-540D14.8, CYP11B2,
GHC-602D8.2, FAM90A5, RP11-554D14.1, DUX4L20, DUX4L22, DUX4L23, DUX4L24, RAC1P8, CEACAM18, GCSHP1, RP11-500M10.1, OR4A43P, KRTAP10-5, RP11-60C6.3, RP11-59E19.3, OR4G1P, WBP1LP1, VN1R96P, MGAT2P2, FNDC3CP, GSTA7P, RP11-646J21.7, RP11-402P6.15, DUX4L25, OR2M5,
RNASE9, SPATA31D2P, THAP12P5, GTF2IP3, GUCA2B, OR7E25P, MROH2A, CALCA, OR4D11, OR5M8, RP11-368M16.10, RP11-68L18.2, OR4K1, HM190170.1, RP11-81M19.1, TNP2, SSU72L2, STATH, AC007115.3, NXNP1, MAGEB16, RP11-90K18.1, VN1R5, RP11-321E2.8, RP11-659P15.2,
CTC-344H19.6, RP11-314A15.2, OR1G1, MS4A8, NKX6-3, SALL4P2, CLDN17, NIPA2P1, RP11-126O22.4, RP11-382F24.1, RP11-536C10.20, SPPL2C, SLC38A8, TRIM49D2, UGT2A3, TMEM196, OR2M4, SCGB1D1, OR4D7P, REXO1L12P, PGBP, OR9L1P, FGF3, CICP18, EXOGP1,
DUX4L35, NMNAT1P2, MAGEA11, YBX2P1, SLCO1A2, RP11-5N11.1, AC069513.1, GOLGA8CP, EIF4BP4, FOXD4L4, CSAG2, RP11-1360M22.2, BSNDP4, SIGLEC28P, RP11-810K23.6, AC103564.6, AC073135.8, CICP6, RP13-266I11.1, AC098826.5, GOLGA6B, OR52M2P, TSPY3, AC079355.1, RP11-294C11.1,
CENPUP1, DUX4L16, TUBA3GP, RP11-404F10.6, OR2Y1, UGT2B26P, CLEC19A, CCDC187, AGGF1P5, ZDHHC20P4, PRR23B, PVALEF, PPP1R14BP5, TUBA3C, MYO5BP2, PTCD2P2, FAM90A27P, KRABD5P1, TCP10L3, GGT3P, PHB1P17, PPP1R26P4, CXCR2P1, RP11-342M3.2, MRGPRX4,
RP11-618P17.4, ZNF209P, SLC9B1P2, POM121L8P, CTD-2557P19.4, TGM7, TAS2R62P, EDAR, TACC1P1, TRPC7, APOBEC1, SFTPA1, FAM47B, RESP18, FAM90A24, PRR20C, SERPINA4, SLC22A24, NLRP13, LCN6, KCNK4, GPR6, RP11-603B13.1, CH507-210P18.3, CTC-327F10.1,
RP4-614C10.3, AC111200.7, SLC2A3P2, RPS12P15, RP11-216M21.4, ACTRT1, OR10AD1, REG1B, RP11-335L23.2, TRIML1, GAS2L1P2, LRFN2, LRIT1, MTND5P27, UBTFL5, RP11-203F10.1, C12orf57, RP11-536P16.5, LIPF, CCNB2P1, RP11-399D15.1, RP1-300I2.2, SERTM2, CTC-235G5.2, ZNF971P
